# regulation of ER to Golgi vesicle-mediated transport

Organism: Bos taurus
Source: Gene Ontology annotations
Aspect: biological process
Evidence codes: IBA biological aspect of ancestor; IEA electronic annotation; ISS sequence or structural similarity

Any process that modulates the rate, frequency, or extent of ER to Golgi vesicle-mediated transport, the directed movement of substances from the endoplasmic reticulum (ER) to the Golgi, mediated by COP II vesicles. Small COP II coated vesicles form from the ER and then fuse directly with the cis-Golgi. Larger structures are transported along microtubules to the cis-Golgi.

Genes annotated directly (1):
- YIPF5 (Yip1 domain family member 5): involved in, ISS; IBA; IEA

Genes annotated directly: involved in, IEA (4):
- RNF139 (ring finger protein 139)
- RINT1 (RAD50 interactor 1)
- GAS1 (growth arrest specific 1)
- LRRK2 (leucine rich repeat kinase 2)

Further genes annotated to more specific terms (2):
- SORL1 (sortilin related receptor 1)
- TBC1D20 (TBC1 domain family member 20)

Identifier: GO:0060628
Parent terms: is a regulation of intracellular transport; is a regulation of vesicle-mediated transport
Regulates: regulates endoplasmic reticulum to Golgi vesicle-mediated transport
Child terms with annotated genes: positive regulation of ER to Golgi vesicle-mediated transport (2)
